decanoate-CoA ligase activity
Mus musculus, Gene Ontology annotations

Catalysis of the reaction: ATP + decanoate + CoA = AMP + diphosphate + decanoyl-CoA.

Identifier: GO:0102391
Parent terms: is a medium-chain fatty acid-CoA ligase activity
Aspect: molecular function
Evidence codes: IDA direct assay; IEA electronic annotation; ISO sequence orthology; ISS sequence or structural similarity

Genes annotated directly (3):
- Acsm4 (acyl-CoA synthetase medium-chain family member 4): enables, ISS; ISO; IEA
- Acsm1 (acyl-CoA synthetase medium-chain family member 1): enables, IDA PMID:11470804; IDA PMID:12709059; IEA; ISO
- Acsm2 (acyl-CoA synthetase medium-chain family member 2): enables, ISS; IEA; ISO
